# RNA polymerase II transcription regulator complex

Organism: Candida parapsilosis CDC317
Source: Gene Ontology annotations
Aspect: cellular component
Evidence codes: IEA electronic annotation

A transcription factor complex that acts at a regulatory region of a gene transcribed by RNA polymerase II.

Genes annotated directly (2):
- SKN7 (kinase-regulated stress-responsive transcription factor): part of, IEA
- CAP1 (DNA-binding transcription factor): part of, IEA

Further genes annotated to more specific terms (3):
- CPAR2_808600 (uncharacterized protein)
- HAP3 (Hap3p)
- SWI4 (SBF complex DNA-binding subunit)

Identifier: GO:0090575
Parent terms: is a transcription regulator complex; is a nuclear protein-containing complex
Child terms with annotated genes: transcription factor TFIID complex (1); CCAAT-binding factor complex (1); MBF transcription complex (1)
